# phosphatidylcholine biosynthesis I

Organism: Mus musculus
Source: MouseCyc, ConsensusPathDB

Genes (6):
- Cept1 (choline/ethanolaminephosphotransferase 1)
- Pcyt1a (phosphate cytidylyltransferase 1, choline, alpha isoform)
- Chpt1 (choline phosphotransferase 1)
- Chka (choline kinase alpha)
- Chkb (choline kinase beta)
- Pcyt1b (phosphate cytidylyltransferase 1, choline, beta isoform)
